Organism: Homo sapiens
Source: Harmonizome dataset GeneRIF Biological Term Annotations
Set type: biological term
Association: gene-biological term associations from literature-supported statements describing functions of genes
Measurement: association by literature curation

Genes (7):
SST MTOR AKT1 DDIT4 GABRA6 HIF1A MAPT

Gene list: disinhibition
A lack of restraint manifested in several ways, including disregard for social conventions, impulsivity, and poor risk assessment. (Human Phenotype Ontology, HP_0000734)
